GO term: spindle
Species: Aspergillus nidulans FGSC A4
Database: Gene Ontology annotations
Description: The array of microtubules and associated molecules that forms between opposite poles of a eukaryotic cell during mitosis or meiosis and serves to move the duplicated chromosomes apart.
Identifier: GO:0005819
Parent terms: is a intracellular membraneless organelle; part of microtubule cytoskeleton
Child terms with annotated genes: spindle pole (13); aster (2); spindle microtubule (16); spindle midzone (14); mitotic spindle (27); meiotic spindle (2)
Aspect: cellular component
Evidence codes: IBA biological aspect of ancestor; IDA direct assay; IEA electronic annotation

Genes annotated directly (1):
- ANIA_02886 (protein katA): located in, IDA PMID:21392133

Genes annotated directly: located in, IEA (12):
ANIA_00143, ANIA_01026, ANIA_01398, ANIA_02686, ANIA_02768, ANIA_03710, ANIA_03724, ANIA_04612, ANIA_04961, ANIA_05403, ANIA_11344, stu1

Genes annotated directly: is active in, IBA (8):
- AN1361
- ANIA_02128 (putative microtubule associated protein (Ase1))
- ANIA_05082 (uncharacterized protein)
- ANIA_06323 (protein nudM)
- ANIA_10627 (tubulin alpha chain)
- mipA
- tubA
- tubB

Further genes annotated to more specific terms (33):
alpA, ANIA_00696, ANIA_00715, ANIA_00906, ANIA_00926, ANIA_01005, ANIA_01424, ANIA_01545, ANIA_02101, ANIA_02176, ANIA_02511, ANIA_04867, ANIA_05815, ANIA_05873, ANIA_06187, ANIA_07048, ANIA_07578, ANIA_08120, ANIA_09435, ANIA_10225, bcp1, benA, bimB, bimC, cdcA,
eb1, kipA, kipB, klpA, nimA, nudF, plkA, rpn8
